Organism: Mus musculus
Source: Rat Genome Database disease ontology annotations
Evidence codes: IAGP association of genotype and phenotype; ISO sequence orthology

Genes annotated directly (2):
- Vps13a (vacuolar protein sorting 13A): IAGP from MouseDO; ISO from OMIM; ISO from ClinVar PMID:11381253
- Tcirg1 (T cell, immune regulator 1, ATPase, H+ transporting, lysosomal V0 protein A3): ISO from ClinVar PMID:10888887

Disease: choreaacanthocytosis
A neuroacanthocytosis characterized by progressive neurodegeneration and red cell acanthocytosis, with onset in the third to fifth decade of life and has material basis in homozygous or compound heterozygous mutation in the VPS13A gene, which encodes chorein, on chromosome 9q21.
Identifier: DOID:0050766
Synonyms: CHAC; chorea acanthocytosis; chorea acanthocytosis syndrome; choreo-acanthocytosis; choreoacanthocytosis; Levine-Critchley syndrome
Parent terms: is a autosomal recessive disease; is a neuroacanthocytosis
